ARHGAP29 (Homo sapiens): relations recorded in curated interaction databases

ARHGAP29 interacts with AFDN (BioGRID) [PMID 34079125]; ANKRD28 (BioGRID) [PMID 35831314]; ATP5IF1 (IntAct/BioGRID) [PMID 32203420]; BAG6 (IntAct) [PMID 32814053]; BICD1 (BioGRID) [PMID 28718761]; CACYBP (IntAct/BioGRID) [PMID 32203420]; CAMK2D (IntAct/BioGRID) [PMID 32203420]; CAMK2G (IntAct/BioGRID) [PMID 32203420, 32707033]; CASP14 (IntAct/BioGRID) [PMID 32203420]; CBS (IntAct/BioGRID) [PMID 32203420]; CCNT1 (BioGRID) [PMID 32203420]; CDH1 (BioGRID) [PMID 25468996]; CEP128 (IntAct/BioGRID) [PMID 26638075]; CEP135 (BioGRID) [PMID 34079125]; CKAP4 (BioGRID) [PMID 32203420]; CMYA5 (IntAct) [PMID 19343720]; CPSF1 (IntAct/BioGRID) [PMID 32203420]; CSNK2A2 (BioGRID) [PMID 35831314]; DTX2 (BioGRID) [PMID 35198878]; EEF1AKMT3 (BioGRID) [PMID 33961781]; EEF1E1 (IntAct/BioGRID) [PMID 32203420]; EGFR (BioGRID) [PMID 28065597]; FARSA (IntAct/BioGRID) [PMID 32203420]; FGFR1 (IntAct/BioGRID) [PMID 35384245]; FIP1L1 (IntAct/BioGRID) [PMID 32203420].
ARHGAP29 interacts with GGA2 (BioGRID) [PMID 31076515]; GOLGA1 (BioGRID) [PMID 34079125]; GPR183 (IntAct/BioGRID) [PMID 26186194, 28514442, 33961781]; GSK3A (BioGRID) [PMID 36779422]; GSK3B (BioGRID) [PMID 36779422]; HERC1 (BioGRID) [PMID 26186194]; HOOK2 (IntAct) [PMID 34882091]; HRAS (BioGRID) [PMID 30655611]; HTT (IntAct) [PMID 32814053]; IPO5 (IntAct/BioGRID) [PMID 32203420]; JPH4 (IntAct/BioGRID) [PMID 28514442, 33961781]; KDM1A (IntAct/BioGRID) [PMID 23455924]; KLF11 (IntAct) [PMID 32814053]; LIN7C (BioGRID) [PMID 32203420]; MAGEA11 (IntAct/BioGRID/HPRD) [PMID 16189514]; MCM5 (BioGRID) [PMID 32203420]; MRPS17 (BioGRID) [PMID 32203420]; NUP58 (IntAct) [PMID 32814053]; PARD3 (BioGRID) [PMID 34079125]; PCMT1 (BioGRID) [PMID 32203420]; PFN1 (BioGRID) [PMID 34079125]; PKHD1 (BioGRID) [PMID 34079125]; PRP4K (IntAct/BioGRID) [PMID 32203420]; PSMD6 (BIND) [PMID 15752761]; PTPN13 (BioGRID/HPRD) [PMID 9305890].
ARHGAP29 interacts with RAB40B (BioGRID) [PMID 33999101]; RAP2A (BIND/HPRD) [PMID 15752761]; RHOA (BioGRID) [PMID 31871319, 32203420]; RHOB (BioGRID) [PMID 34079125]; RIF1 (BioGRID) [PMID 32203420]; RIGI (BioGRID) [PMID 32513696]; RRP15 (BioGRID) [PMID 35831314]; RSF1 (BioGRID) [PMID 35831314]; RTRAF (BioGRID) [PMID 32203420]; S100A9 (BioGRID) [PMID 32203420]; SIRT1 (IntAct/BioGRID) [PMID 19343720]; SMAD4 (BioGRID) [PMID 31932471]; SYNE3 (BioGRID) [PMID 34079125]; TRIM37 (BioGRID) [PMID 32908313]; TRIM54 (IntAct/BioGRID) [PMID 31391242]; TUBB4B (BioGRID) [PMID 35831314]; VIRMA (BioGRID) [PMID 29507755]; XPO1 (BioGRID) [PMID 26673895]; YWHAG (BioGRID) [PMID 35271311]; YWHAZ (BioGRID) [PMID 35271311].